Disease: Ectopia Lentis
Species: Homo sapiens
Database: Rat Genome Database disease ontology annotations
Description: Congenital displacement of the lens resulting from defective zonule formation.
Identifier: DOID:9004201
Parent terms: is a lens subluxation; is a Eye Abnormalities
Child terms with annotated genes: Weill-Marchesani syndrome 2 (1); Schwartz-Jampel syndrome 1 (1); isolated ectopia lentis (2); ectopia lentis with ectopia of pupil (1); Ectopia Lentis, Spontaneous Filtering Blebs, and Craniofacial Dysmorphism (1); Craniosynostosis with Ectopia Lentis (1); Microspherophakia (3); Microspherophakia and/or Megalocornea, with Ectopia Lentis and with or without Secondary Glaucoma (1)
Evidence codes: EXP inferred from experiment; IAGP association of genotype and phenotype; ISO sequence orthology

Genes annotated directly (6):
- LTBP2 (latent transforming growth factor beta binding protein 2): ISO PMID:33039488
- FBN1 (fibrillin 1): EXP from CTD PMID:22772368; IAGP from ClinVar; IAGP from ClinVar PMID:10533071; 14 more
- LRP2 (LDL receptor related protein 2): IAGP from ClinVar PMID:25741868
- ASPH (aspartate beta-hydroxylase): IAGP from ClinVar PMID:25741868
- SOS1 (SOS Ras/Rac guanine nucleotide exchange factor 1): IAGP from ClinVar PMID:17143285
- HSPG2 (heparan sulfate proteoglycan 2): IAGP from ClinVar PMID:25741868

Further genes annotated to more specific terms (2):
- ADAMTSL4 (ADAMTS like 4)
- ADAMTS17 (ADAM metallopeptidase with thrombospondin type 1 motif 17)
